Organism: Mus musculus
Source: miEAA, GO Annotations indirect mature

microRNAs (11):
mmu-miR-10a-5p, mmu-miR-10b-5p, mmu-miR-290a-5p, mmu-miR-292a-5p, mmu-miR-298-5p, mmu-miR-3079-5p, mmu-miR-339-5p, mmu-miR-511-5p, mmu-miR-532-5p, mmu-miR-706, mmu-miR-709

microRNA set: stereocilium membrane (GO:0060171)
